# polynucleotide adenylyltransferase activity

Organism: Homo sapiens
Source: miEAA, miRPathDB GO Molecular function mature

microRNAs (6):
- hsa-miR-101-5p
- hsa-miR-33b-5p
- hsa-miR-346
- hsa-miR-4317
- hsa-miR-5700
- hsa-miR-625-5p
